RNA 5'-end processing (GO:0000966)
Homo sapiens, miEAA, GO Annotations indirect mature

microRNAs (32):
hsa-miR-106a-5p, hsa-miR-106b-5p, hsa-miR-1250-3p, hsa-miR-153-5p, hsa-miR-17-5p, hsa-miR-20a-5p, hsa-miR-20b-5p, hsa-miR-3120-5p, hsa-miR-33b-3p, hsa-miR-3616-5p, hsa-miR-452-3p, hsa-miR-455-5p, hsa-miR-4775, hsa-miR-4795-5p, hsa-miR-497-3p, hsa-miR-515-3p, hsa-miR-519d-3p, hsa-miR-519e-3p, hsa-miR-520g-3p, hsa-miR-520h, hsa-miR-526b-3p, hsa-miR-548aa, hsa-miR-548ap-3p, hsa-miR-548t-3p, hsa-miR-573,
hsa-miR-590-3p, hsa-miR-6072, hsa-miR-6888-3p, hsa-miR-6891-3p, hsa-miR-8485, hsa-miR-93-3p, hsa-miR-93-5p
